Organism: Caenorhabditis elegans
Source: WormEnrichr library GO Biological Process AutoRIF Predicted zscore
Set type: genes predicted for the term from their co-expression with genes already linked to it

Genes (200):
acs-13, aka-1, apx-1, C01F1.6, C04B4.2, C16C10.1, C27C12.3, C27D9.1, C36A4.4, C50B6.3, C50E3.5, car-1, cbd-1, cdc-25.1, cdc-48.1, cec-10, ced-3, cey-2, cey-3, cgh-1, chin-1, chl-1, chs-1, cpar-1, cpb-3,
cpg-1, cpg-2, cpg-3, cpna-3, cyb-2.1, cyb-2.2, cye-1, cyld-1, cyp-31A2, cyp-31A5, D1044.6, daf-18, daz-1, deps-1, dgtr-1, egg-1, egg-2, egg-3, egg-6, elli-1, ent-5, F19B10.5, F23D12.2, F31F6.1, F31F6.2,
F33E11.2, F35C11.5, F43D2.2, F45F2.10, F52B5.2, F55A11.7, F55A12.5, F56C9.3, F56C9.6, gex-5, gfat-2, gla-3, gld-3, gld-4, gldi-5, glh-2, gln-5, glp-1, gls-1, gras-1, gyg-2, H04D03.2, hmg-20, hop-1, hpo-40,
hrde-1, hrpk-1, hxk-1, ifet-1, ima-1, ima-2, inx-22, K09E3.7, K12D12.5, kca-1, kin-4, larp-5, lin-41, lin-45, lotr-1, maco-1, maph-1.2, marc-3, meg-1, meg-2, memi-1, memi-2, memi-3, mex-1, mex-5,
mex-6, mina-1, mip-1, mip-2, mre-11, mrp-4, nefr-1, neg-1, nemp-1, nos-1, npp-7, npp-9, nse-1, ntl-2.2, num-1, oma-2, ooc-3, oops-1, par-3, perm-1, pgap-1, pgm-3, picc-1, pie-1, plk-3,
plst-1, pos-1, pph-4.2, ptc-1, ptr-2, puf-10, puf-11, puf-3, puf-5, puf-6, puf-7, puf-8, pup-2, R04D3.3, R05H10.3, rad-54.L, rcor-1, rga-3, rme-2, rmh-1, rnp-8, rpt-1, rskn-1, samp-1, sel-5,
set-14, skr-17, slfl-5, snpc-1.2, spe-39, spn-4, sqv-1, sqv-5, sqv-7, srdf-3, sumv-1, sun-1, sup-17, syp-5, T01C3.3, T05H10.1, T10C6.7, T11G6.5, T13F2.6, T21B10.4, T24D1.3, tbc-2, tbc-20, tbx-36, tcc-1,
tdc-1, tdpt-1, ufd-3, usip-1, usp-4, W05F2.3, W06B4.1, W08F4.3, wago-1, wago-4, wdr-20, wdr-4, wdr-5.3, wee-1.3, xnd-1, Y43E12A.3, Y57A10A.31, Y65A5A.2, Y73B6BL.23, Y82E9BR.19, zif-1, zipt-7.1, ZK616.5, zwl-1, zyg-11

Gene list: positive regulation of meiotic nuclear division (GO:0045836)
